# thyrotropin-releasing hormone receptor activity

Organism: Canis lupus familiaris
Source: Gene Ontology annotations
Aspect: molecular function
Evidence codes: IBA biological aspect of ancestor; IEA electronic annotation

Combining with thyrotropin-releasing hormone to initiate a change in cell activity.

Genes annotated directly (2):
- LOC485909 (thyrotropin-releasing hormone receptor-like): enables, IEA; IBA
- TRHR (thyrotropin releasing hormone receptor): enables, IEA; IBA

Identifier: GO:0004997
Parent terms: is a G protein-coupled receptor activity
